Organism: Rattus norvegicus
Source: miEAA, miRWalk Pathways mature

microRNAs (4):
- rno-miR-128-3p
- rno-miR-146a-5p
- rno-miR-290
- rno-miR-328a-3p

microRNA set: P04377 Beta1 adrenergic receptor signaling pathway
